Transcription factor: ZNF326 (zinc finger protein 326)
Species: Homo sapiens
Database: ChEA3 tissue library, circulatory
Content: genes co-expressed with the factor in samples of this tissue

Co-expressed genes (300):
TBC1D15, TERF1, C3orf62, AC009060.1, SGK3, IKZF5, ARID4A, NSRP1, GPR82, GNRHR2, FAM221A, RAP1A, TRIM52, SPN, DHX36, ANKRD12, TUT4, AC004813.1, ACBD7, C4orf36, EPC1, NAA16, CFAP74, NPIPB4, BBIP1,
YAF2, C5AR2, NDUFA5, FAM133B, SFMBT2, PCBD2, ZNF383, SPIB, ZNF675, CEP135, KIN, ATXN7, SREK1, SETD2, AC093642.5, KMT2E, SAG, SCIMP, DMAC2L, ZNF556, REL, PRPF38B, ZNF506, FNBP4, MRPS17P1,
ZNF793, CCNL1, C2orf92, ZNF554, ZNF708, ZNF431, ARHGAP15, CHORDC1, C2CD3, OR7D2, SPDYE16, ZNF519, SCLT1, MED28, RNF125, LRRFIP1, SLFN12L, SIDT1, CCDC66, CSPP1, PRRG4, RP11-153M7.3, CNOT4, STXBP3, ZNF789,
U2SURP, RPS6KA5, LY9, SLC14A2, KIF6, SLC35E3, C6orf163, VPS36, FAM76B, CATSPER2, GABPB2, TSC22D2, TCF23, PRRC2C, ZNF800, MGAT4C, SLC9A4, SCAF11, AC073333.1, IYD, CDKL5, SPINK9, LAX1, LILRB4, ZNF37BP,
CD84, ADGRG2, GRAMD4P3, SPRYD4, IKZF3, TRMT10B, PPTC7, MPHOSPH8, ALG13, ACSM2B, KRABD5, ACADSB, SACK1F, HLA-DQA1, FAM153B, ZNF791, RSBN1L, RBM25, AL596220.1, AK9, PRP4K, SPDYE1, USP15, AUTS2, SRSF10,
ABHD13, RBM39, NWD1, TYW5, RP11-551L14.4, CCL22, CLEC4E, RRN3P1, NIBAN3, RAB21, ZNF774, FRA10AC1, RCSD1, MYO1F, RILPL2, DLEU1, ODF2L, AC109486.1, UPF3A, ERO1B, SON, DNTTIP2, CLIC2, L2HGDH, HNRNPH1,
ZNF33A, SYTL1, PDE6A, TMEM192, FAM13B, AP4S1, RGMA, HELB, HERC2P8, ACSBG1, ADGRE2, PAPOLA, HCAR1, MYSM1, RASEF, ADAT2, CENPC, PRSS27, PPHLN1, GREB1, NIPBL, TMEM220, MAF, SLC71A3P, SRGAP3,
HLA-L, ZNF345, TMEM161B, C15orf40, RP11-386I23.1, PATL2, RP11-33B1.1, BCLAF1, RSF1, GCC2, CCDC186, PAG1, ZNF141, HMGN2P46, RBM26, FCAR, JMJD1C, ZNF611, FAM227A, RNPC3, CCDC30, HERC2P5, ZNF681, TRIM73, TMEM213,
AL136097.1, MTO1, SRSF4, BCLAF3, CTD-2026D20.3, KRAS, WIPF1, CCDC200, RP11-153I24.5, CFAP92, SLTM, CEP95, KCNJ5, PCDHA4, ZNF440, PTPN2, OPRM1, TSPAN10, ZNF483, LLPH, KLRD1, P2RX7, IL15, NECTIN4-AS1, CRLF3,
PLGLB1, MCF2L2, ZNF891, CD226, MTRFR, ANXA13, CCNT2, PRDM2, KLF8, SLC24A4, NCKAP1L, RORA, SLC27A5, KCNB1, TMEM236, SSTR2, SLC25A16, NPIPB5, N4BP2L1, PNISR, C21orf91, GLB1L3, OLA1P3, MRE11, IL6R,
WFDC1, SRSF11, CTC-281F24.3, ZNF430, RP11-226E21.4, USP49, REXO1L1P, DOCK8, MKNK1, ZNF347, ATRX, PTBP2, CREBRF, SNX29P2, ZNF154, C2orf81, UNC13C, XKR4, ZNF273, WHAMMP3, SYNE2, XRCC2, KIR3DX1, SMIM8, TRAPPC6B,
APOL4, FRRS1L, FGFR1OP2, ZNF587, FAM241A, TC2N, GUSBP3, HYCC2, ZNF706, CTD-2062F14.2, ZC3H12D, BRAF, GNAL, NFAT5, INO80D, LUC7L3, ZNF136, BLOC1S6, CENATAC, ZNF566, KYNU, LPO, SMC5, ROCK1, CEP83
